Pneumonia
Homo sapiens, Enrichr library Jensen DISEASES

Set type: genes associated with a disease
Resource: http://diseases.jensenlab.org/

Genes (64):
- CXCR2 (C-X-C motif chemokine receptor 2)
- MYD88 (MYD88 innate immune signal transduction adaptor)
- C3W5P5
- MMP9 (matrix metallopeptidase 9)
- HSF4 (heat shock transcription factor 4)
- IL6 (interleukin 6)
- CD34 (CD34 molecule)
- F3 (coagulation factor III, tissue factor)
- TNFRSF1B (TNF receptor superfamily member 1B)
- CRP (C-reactive protein)
- SFTPD (surfactant protein D)
- PPCS (phosphopantothenoylcysteine synthetase)
- CD8A (CD8 subunit alpha)
- LBP (lipopolysaccharide binding protein)
- TLR5 (toll like receptor 5)
- VAPA (VAMP associated protein A)
- MUC1 (mucin 1, cell surface associated)
- SMAD2 (SMAD family member 2)
- STAT3 (signal transducer and activator of transcription 3)
- MMP7 (matrix metallopeptidase 7)
- NLRC4 (NLR family CARD domain containing 4)
- TREM1 (triggering receptor expressed on myeloid cells 1)
- TLR9 (toll like receptor 9)
- PIK3C2A (phosphatidylinositol-4-phosphate 3-kinase catalytic subunit type 2 alpha)
- SLC29A3 (solute carrier family 29 member 3)
- ATP4A (ATPase H+/K+ transporting subunit alpha)
- TLR2 (toll like receptor 2)
- SMAD3 (SMAD family member 3)
- KCNIP1 (potassium voltage-gated channel interacting protein 1)
- HTRA3 (HtrA serine peptidase 3)
- IFNB1 (interferon beta 1)
- SUMF2 (sulfatase modifying factor 2)
- DEFB4A (defensin beta 4A)
- VAPB (VAMP associated protein B and C)
- CSF3 (colony stimulating factor 3)
- CD40LG (CD40 ligand)
- RASA4 (RAS p21 protein activator 4)
- CD4 (CD4 molecule)
- NHS (NHS actin remodeling regulator)
- SFTPA2 (surfactant protein A2)
- CASP1 (caspase 1)
- SLC22A4 (solute carrier family 22 member 4)
- PRF1 (perforin 1)
- MBL2 (mannose binding lectin 2)
- PDZD11 (PDZ domain containing 11)
- ABCA3 (ATP binding cassette subfamily A member 3)
- TEF (TEF transcription factor, PAR bZIP family member)
- CD79A (CD79a molecule)
- PTAFR (platelet activating factor receptor)
- SERPINH1 (serpin family H member 1)
- P3H2 (prolyl 3-hydroxylase 2)
- TLR4 (toll like receptor 4)
- IRAK3 (interleukin 1 receptor associated kinase 3)
- SERPINA1 (serpin family A member 1)
- SLC5A5 (solute carrier family 5 member 5)
- TERC (telomerase RNA component)
- ATP12A (ATPase H+/K+ transporting non-gastric alpha2 subunit)
- MUC5B (mucin 5B, oligomeric mucus/gel-forming)
- HP (haptoglobin)
- IL10 (interleukin 10)
- SMOX (spermine oxidase)
- ADM (adrenomedullin)
- PI3 (peptidase inhibitor 3)
- SFTPB (surfactant protein B)
